nuclear export (GO:0051168)
Drosophila melanogaster, FlyEnrichr library GO Biological Process 2018

Set type: genes annotated to a Gene Ontology biological process

Genes (30):
CG12782, Nup62, Ranbp21, U2af50, Nup98-96, RanGAP, Ns3, sqd, CG14712, emb, Rae1, Ranbp16, Moe, Vhl, ZC3H3, Nup133, Clbn, Nup153, Cse1, Ran-like, Nup214, SF2, sbr, Nup154, Hph,
mbo, RanBP3, edl, Nup188, Ran
